abnormality of upper lip
Homo sapiens, Harmonizome dataset HPO Gene-Disease Associations

An abnormality of the upper lip. (Human Phenotype Ontology, HP_0000177)

Link: http://compbio.charite.de/hpoweb/showterm?id=HP:0000177
Set type: phenotype
Association: gene-phenotype associations by mapping disease genes to disease phenotypes
Measurement: association by data aggregation

Genes (184):
ABCC9, ACTB, ADNP, ADSL, AGL, ALX3, AMER1, AP3B1, ARHGAP31, ARID1B, ARX, ASXL1, ATIC, ATRX, B3GALNT2, B3GALT6, B3GLCT, B3GNT1, CC2D2A, CDH1, CHD7, CHST14, CILK1, CLP1, COL11A1,
COL4A1, COLEC11, CPLANE1, CRPPA, CTNNB1, DDX59, DHODH, DIS3L2, DMPK, DPM2, DYNC2H1, DYNC2I1, DYNC2I2, EDA, EDAR, EFNB1, EHMT1, EPG5, ESCO2, EVC, EVC2, FAM111A, FAM20C, FBN1, FGD1,
FGF20, FGFR1, FIG4, FKRP, FKTN, FLII, FLNB, FNBP4, FOXC2, FOXG1, FRAS1, FREM2, GBA1, GJA1, GLI2, GLI3, GNE, GPC3, GPC4, GRHL3, GRIP1, HOXD13, HYLS1, IFT80, IGF1R,
IL1RAPL1, IRF6, ITGA8, JUP, KANSL1, KCNJ2, KDM5C, KDM6A, KIF11, KIF7, KMT2A, KMT2D, KRAS, LARGE1, LEMD3, LMBRD1, LMX1B, MAN1B1, MASP1, MBD5, MECP2, MED12, MEOX1, MID1, MKS1,
MPC1, MSX1, MSX2, NAA10, NALCN, NBN, NDN, NECTIN1, NEK1, NEXMIF, NIPBL, NOG, NSDHL, OFD1, OPHN1, PAK3, PAX3, PDE6D, PGAP3, PHF8, PHGDH, PIGO, PIGV, PITX2, PMM2,
POLR1C, POLR1D, POMGNT1, POMGNT2, POMK, POMT1, POMT2, PORCN, PQBP1, PROKR2, PSAT1, PTCH1, PTCH2, PUF60, RAD21, RAI1, RET, RIPK4, RNF135, ROR2, RPGRIP1L, RPL5, RPS19, RXYLT1, SC5D,
SEC23A, SEMA3E, SETD5, SF3B4, SHH, SIX3, SMAD4, SMARCA2, SMOC1, SNRPN, SNX3, SPECC1L, STRADA, SUFU, SUMO1, TCOF1, TCTN2, TCTN3, TFAP2A, TGIF1, TMCO1, TMEM216, TP63, TRAPPC9, TRPS1,
VAX1, WDR19, WDR35, WNT3, WNT5A, YAP1, ZBTB18, ZC4H2, ZSWIM6
